microRNA set: trehalose metabolism in response to stress (GO:0070413)
Species: Mus musculus
Database: miEAA, GO Annotations indirect mature

microRNAs (12):
- mmu-let-7b-5p
- mmu-miR-149-5p
- mmu-miR-1958
- mmu-miR-1983
- mmu-miR-2183
- mmu-miR-224-5p
- mmu-miR-296-3p
- mmu-miR-345-3p
- mmu-miR-412-3p
- mmu-miR-463-3p
- mmu-miR-5116
- mmu-miR-703
